Organism: Mus musculus
Source: miEAA, GO Annotations indirect mature

microRNAs (23):
- mmu-miR-1194
- mmu-miR-1264-3p
- mmu-miR-139-5p
- mmu-miR-185-5p
- mmu-miR-1964-5p
- mmu-miR-24-3p
- mmu-miR-3106-5p
- mmu-miR-3473a
- mmu-miR-3473b
- mmu-miR-3473d
- mmu-miR-369-3p
- mmu-miR-374b-5p
- mmu-miR-466b-3p
- mmu-miR-466c-3p
- mmu-miR-466l-3p
- mmu-miR-466p-3p
- mmu-miR-5114
- mmu-miR-574-5p
- mmu-miR-674-5p
- mmu-miR-713
- mmu-miR-741-3p
- mmu-miR-762
- mmu-miR-882

microRNA set: notochord formation (GO:0014028)
